cortical layer of collagen and cuticulin-based cuticle extracellular matrix
Caenorhabditis elegans, Gene Ontology annotations

The cuticle layer that lies directly beneath the lipid-containing epicuticle. The cortical layer contains collagens and insoluble, non-collagenous cuticulins and is characterized by a distinct annular pattern consisting of regularly spaced annular ridges delineated by annular furrows. An example of this component is found in Caenorhabditis elegans.

Identifier: GO:0060106
Parent terms: is a cellular anatomical structure; part of cuticular extracellular matrix
Child terms with annotated genes: annuli extracellular matrix (2); annular furrow extracellular matrix (1)
Aspect: cellular component
Evidence codes: NAS non-traceable author statement

Genes annotated directly (1):
- cut-2 (Cuticlin 2): located in, NAS PMID:15463517

Further genes annotated to more specific terms (3):
col-19 lon-3 dpy-7
